# mitochondrion autophagosome adaptor activity

Organism: Drosophila melanogaster
Source: Gene Ontology annotations
Aspect: molecular function
Evidence codes: IDA direct assay; ISS sequence or structural similarity

The binding activity of a molecule that brings together a mitochondrial membrane and an autophagosome membrane during mitophagy.

Genes annotated directly (1):
- BNIP3 (BNIP3): enables, IDA (has input Atg8a; part of mitophagy) PMID:40801807; ISS PMID:37633267

Identifier: GO:0140580
Synonyms: mitophagy receptor
Parent terms: is a autophagosome-membrane adaptor activity
